# keto-deoxynonulosonic acid (KDN) cytidylyltransferase activity

Organism: Homo sapiens
Source: Gene Ontology annotations
Aspect: molecular function
Evidence codes: ISS sequence or structural similarity

Catalysis of the reaction: CTP + KDN = diphosphate + CMP-KDN.

Genes annotated directly (1):
- CMAS (cytidine monophosphate N-acetylneuraminic acid synthetase): enables, ISS

Identifier: GO:0090633
Synonyms: CMP-KDN synthetase activity; cytidine 5'-monophospho-2-Keto-3-deoxy-D-glycero-D-galacto-nononic acid synthetase activity
Parent terms: is a cytidylyltransferase activity
